# translational frameshifting

Organism: Schizosaccharomyces pombe
Source: Gene Ontology annotations
Aspect: biological process
Evidence codes: IEA electronic annotation

A mechanism whereby different proteins may result from a single mRNA molecule, due to a change in the parsing of three nucleotides per codon relative to an initiating AUG codon.

Genes annotated directly (2):
- tif51 (translation elongation factor eIF5A): involved in, IEA
- tif512 (translation elongation and termination factor eIF5A): involved in, IEA

Identifier: GO:0006452
Parent terms: is a translational elongation
